Organism: Homo sapiens
Source: Enrichr library Orphanet Augmented 2021
Set type: genes associated with a disease
Resource: http://www.orphadata.org/

Genes (103):
- AKAP11 (A-kinase anchoring protein 11)
- ALMS1 (ALMS1 centrosome and basal body associated protein)
- ANKRD17 (ankyrin repeat domain 17)
- APC (APC regulator of Wnt signaling pathway)
- APC2 (APC regulator of Wnt signaling pathway 2)
- ARID1A (AT-rich interaction domain 1A)
- ARID1B (AT-rich interaction domain 1B)
- ARID2 (AT-rich interaction domain 2)
- ASH1L (ASH1 like histone lysine methyltransferase)
- ATF7IP (activating transcription factor 7 interacting protein)
- ATRX (ATRX chromatin remodeler)
- BDP1 (BDP1 general transcription factor IIIB subunit)
- BIRC6 (baculoviral IAP repeat containing 6)
- BLTP1 (bridge-like lipid transfer protein family member 1)
- BOD1L1 (biorientation of chromosomes in cell division 1 like 1)
- BPTF (bromodomain PHD finger transcription factor)
- BRAF (B-Raf proto-oncogene, serine/threonine kinase)
- CDK13 (cyclin dependent kinase 13)
- CEP192 (centrosomal protein 192)
- CEP295 (centrosomal protein 295)
- CEP350 (centrosomal protein 350)
- CHD6 (chromodomain helicase DNA binding protein 6)
- CHD8 (chromodomain helicase DNA binding protein 8)
- CLASP1 (cytoplasmic linker associated protein 1)
- CLASP2 (cytoplasmic linker associated protein 2)
- CREBBP (CREB binding lysine acetyltransferase)
- DDX17 (DEAD-box helicase 17)
- DICER1 (dicer 1, ribonuclease III)
- DYNC1H1 (dynein cytoplasmic 1 heavy chain 1)
- EP300 (EP300 lysine acetyltransferase)
- EP400 (E1A binding protein p400)
- FAM193A (family with sequence similarity 193 member A)
- HECTD4 (HECT domain E3 ubiquitin protein ligase 4)
- HERC1 (HECT and RLD domain containing E3 ubiquitin protein ligase family member 1)
- HERC2 (HECT and RLD domain containing E3 ubiquitin protein ligase 2)
- HTT (huntingtin)
- HUWE1 (HECT, UBA and WWE domain containing E3 ubiquitin protein ligase 1)
- ICE1 (interactor of little elongation complex ELL subunit 1)
- KANSL1 (KAT8 regulatory NSL complex subunit 1)
- KAT6A (lysine acetyltransferase 6A)
- KAT6B (lysine acetyltransferase 6B)
- KDM3B (lysine demethylase 3B)
- KIDINS220 (kinase D interacting substrate 220)
- KMT2A (lysine methyltransferase 2A)
- KMT2C (lysine methyltransferase 2C)
- KMT2D (lysine methyltransferase 2D)
- LRRC37A4P (leucine rich repeat containing 37 member A4, pseudogene)
- MACF1 (microtubule actin crosslinking factor 1)
- MDN1 (midasin AAA ATPase 1)
- MED13L (mediator complex subunit 13L)
- MGA (MAX dimerization protein MGA)
- MYCBP2 (MYC binding protein 2)
- MYO9A (myosin IXA)
- NCOR1 (nuclear receptor corepressor 1)
- NF1 (neurofibromin 1)
- NIPBL (NIPBL cohesin loading factor)
- NR2C2 (nuclear receptor subfamily 2 group C member 2)
- NSD1 (nuclear receptor binding SET domain protein 1)
- NSD3 (nuclear receptor binding SET domain protein 3)
- OGA (O-GlcNAcase)
- PARGP1 (PARG pseudogene 1)
- PCNT (pericentrin)
- PHF3 (PHD finger protein 3)
- PIKFYVE (phosphoinositide kinase, FYVE-type zinc finger containing)
- POGZ (pogo transposable element derived with ZNF domain)
- POU2F1 (POU class 2 homeobox 1)
- PRR14L (proline rich 14 like)
- PRRC2B (proline rich coiled-coil 2B)
- PRRC2C (proline rich coiled-coil 2C)
- RFX7 (regulatory factor X7)
- RSF1 (remodeling and spacing factor 1)
- SCAF8 (SR-related CTD associated factor 8)
- SETD2 (SET domain containing 2, histone lysine methyltransferase)
- SETD5 (SET domain containing 5)
- SHPRH (SNF2 histone linker PHD RING helicase)
- SMARCC2 (SWI/SNF related BAF chromatin remodeling complex subunit C2)
- SMG1 (SMG1 nonsense mediated mRNA decay associated PI3K related kinase)
- SON (SON DNA and RNA binding protein)
- SPEN (spen family transcriptional repressor)
- TAF1 (TATA-box binding protein associated factor 1)
- TAOK1 (TAO kinase 1)
- TCF20 (transcription factor 20)
- TNKS (tankyrase)
- TNRC6A (trinucleotide repeat containing adaptor 6A)
- TNRC6B (trinucleotide repeat containing adaptor 6B)
- TOP2B (DNA topoisomerase II beta)
- TP53BP1 (tumor protein p53 binding protein 1)
- TRRAP (transformation/transcription domain associated protein)
- TTBK2 (tau tubulin kinase 2)
- UBN2 (ubinuclein 2)
- UBR4 (ubiquitin protein ligase E3 component n-recognin 4)
- UBR5 (ubiquitin protein ligase E3 component n-recognin 5)
- UBXN7 (UBX domain protein 7)
- USP24 (ubiquitin specific peptidase 24)
- USP34 (ubiquitin specific peptidase 34)
- VPS13D (vacuolar protein sorting 13 homolog D)
- WNK1 (WNK lysine deficient protein kinase 1)
- YLPM1 (YLP motif containing 1)
- ZBTB37 (zinc finger and BTB domain containing 37)
- ZNF236 (zinc finger protein 236)
- ZNF318 (zinc finger protein 318)
- ZNF445 (zinc finger protein 445)
- ZNF609 (zinc finger protein 609)

Gene list: Sotos syndrome ORPHA:821
